Disease: hypertrophic cardiomyopathy
Species: Homo sapiens
Database: Alliance of Genome Resources disease annotations
Description: An intrinsic cardiomyopathy that is characterized by abnormal thickening (hypertrophy) of the heart without any obvious cause.
Identifier: DOID:11984
Synonyms: hypertrophic cardiomyopathies; hypertrophic obstructive cardiomyopathies; hypertrophic obstructive cardiomyopathy
Parent terms: is a intrinsic cardiomyopathy; is a subvalvular aortic stenosis
Child terms with annotated genes: COX deficiency, infantile mitochondrial myopathy (4); immunodeficiency 93 (1); familial hypertrophic cardiomyopathy (43); infantile hypertrophic cardiomyopathy (1); nuclear type mitochondrial complex I deficiency 20 (1)
Evidence codes: IAGP association of genotype and phenotype; IDA direct assay; IEA electronic annotation; IEP expression pattern; IMP mutant phenotype

Associated genes (89):
- NDUFA7 (NADH:ubiquinone oxidoreductase subunit A7): implicated via orthology, IEA based on ndufa7 (Dre)
- MMP1 (matrix metallopeptidase 1): implicated, IDA PMID:12952838
- MAP1LC3A (microtubule associated protein 1 light chain 3 alpha): marker, IEP PMID:25209900
- TNNI3 (troponin I3, cardiac type): implicated, IAGP PMID:15698845
- ANKRD1 (ankyrin repeat domain 1): implicated, IAGP PMID:19608031
- ADM (adrenomedullin): marker via orthology, IEA based on Adm (Rno)
- KRAS (KRas proto-oncogene, GTPase): implicated via orthology, IEA based on Ras85D (Dme)
- MIR451A (microRNA 451a): marker, IEP PMID:25209900
- CYP4F8 (cytochrome P450 family 4 subfamily F member 8): marker via orthology, IEA based on Cyp4f5 (Rno)
- HTR2B (5-hydroxytryptamine receptor 2B): implicated via orthology, IEA based on Htr2b (Mmu)
- IGHE (immunoglobulin heavy constant epsilon): marker, IEP PMID:38847081
- COX15 (cytochrome c oxidase assembly factor COX15): implicated, IAGP PMID:12474143
- RETN (resistin): implicated, IAGP PMID:20171599
- UCN (urocortin): marker, IEP PMID:14577573
- PEPD (peptidase D): implicated via orthology, IEA based on Pepd (Mmu)
- ERBB2 (erb-b2 receptor tyrosine kinase 2): implicated via orthology, IEA based on Erbb2 (Rno)
- NDUFS2 (NADH:ubiquinone oxidoreductase core subunit S2): implicated, IAGP PMID:11220739
- CS (citrate synthase): implicated, IDA PMID:10354207
- AGT (angiotensinogen): implicated, IAGP PMID:9023164
- CAV3 (caveolin 3): implicated via orthology, IEA based on Cav3 (Mmu)
- TRMT5 (tRNA methyltransferase 5): implicated via orthology, IEA based on TRM5 (Sce)
- CMA1 (chymase 1): implicated, IAGP PMID:8759823
- NPPA (natriuretic peptide A): marker via orthology, IEA based on Nppa (Rno)
- VCL (vinculin): implicated, IAGP PMID:16236538
- SLC25A31 (solute carrier family 25 member 31): implicated via orthology, IEA based on PET9 (Sce)
- BCL2 (BCL2 apoptosis regulator): marker, IEP PMID:25209900 | marker via orthology, IEA based on Bcl2 (Rno)
- LAMP2 (lysosome associated membrane protein 2): implicated via orthology, IEA based on Lamp2 (Rno) | implicated, IAGP PMID:15673802; IAGP PMID:16144992
- PTPN11 (protein tyrosine phosphatase non-receptor type 11): implicated via orthology, IEA based on Ptpn11 (Mmu)
- MTPN (myotrophin): implicated via orthology, IEA based on Mtpn (Mmu)
- XIRP1 (xin actin binding repeat containing 1): implicated via orthology, IEA based on Xirp1 (Mmu)
- KLHL41 (kelch like family member 41): marker, IEP PMID:11583900
- CACNB2 (calcium voltage-gated channel auxiliary subunit beta 2): implicated, IAGP PMID:28614222
- EPHX2 (epoxide hydrolase 2): marker via orthology, IEA based on Ephx2 (Rno)
- SCO1 (synthesis of cytochrome C oxidase 1): implicated via orthology, IEA based on SCO1 (Sce)
- SLC25A6 (solute carrier family 25 member 6): implicated via orthology, IEA based on PET9 (Sce)
- ORAI2 (ORAI calcium release-activated calcium modulator 2): implicated via orthology, IEA based on Orai (Dme)
- MYH7B (myosin heavy chain 7B): implicated via orthology, IEA based on Myh7b (Rno) | implicated, IAGP PMID:32207065
- HRAS (HRas proto-oncogene, GTPase): implicated via orthology, IEA based on Ras85D (Dme)
- DSP (desmoplakin): marker, IEP PMID:8944586
- NRAS (NRAS proto-oncogene, GTPase): implicated via orthology, IEA based on Ras85D (Dme)
- STIM2 (stromal interaction molecule 2): implicated via orthology, IEA based on Stim (Dme)
- CAPN2 (calpain 2): marker via orthology, IEA based on Capn2 (Rno)
- ORAI1 (ORAI calcium release-activated calcium modulator 1): implicated via orthology, IEA based on Orai (Dme)
- EDN1 (endothelin 1): marker via orthology, IEA based on Edn1 (Rno)
- CASP3 (caspase 3): marker via orthology, IEA based on Casp3 (Rno)
- HMOX1 (heme oxygenase 1): marker via orthology, IEA based on Hmox1 (Rno)
- TNNC1 (troponin C1, slow skeletal and cardiac type): implicated, IAGP PMID:11385718
- ORAI3 (ORAI calcium release-activated calcium modulator 3): implicated via orthology, IEA based on Orai (Dme)
- MAP3K7 (mitogen-activated protein kinase kinase kinase 7): marker, IEP PMID:27249171
- CYP2E1 (cytochrome P450 family 2 subfamily E member 1): marker via orthology, IEA based on Cyp2e1 (Rno)
- CTF1 (cardiotrophin 1): marker via orthology, IEA based on Ctf1 (Rno)
- AHR (aryl hydrocarbon receptor): implicated via orthology, IEA based on Ahr (Rno)
- GTPBP3 (GTP binding protein 3, mitochondrial): implicated via orthology, IEA based on gtpbp3 (Dre)
- PKD1 (polycystin 1, transient receptor potential channel interacting): implicated via orthology, IEA based on Pkd1 (Mmu)
- IGF1 (insulin like growth factor 1): marker, IEP PMID:12135130
- CTSL (cathepsin L): implicated, IMP PMID:19096818
- CYP1B1 (cytochrome P450 family 1 subfamily B member 1): marker via orthology, IEA based on Cyp1b1 (Rno)
- JPH2 (junctophilin 2): marker via orthology, IEA based on Jph2 (Rno)
- STIM1 (stromal interaction molecule 1): implicated via orthology, IEA based on Stim (Dme)
- SDHD (succinate dehydrogenase complex subunit D): implicated via orthology, IEA based on SDH4 (Sce)
- NPPB (natriuretic peptide B): marker via orthology, IEA based on Nppb (Rno)
- COX6B1 (cytochrome c oxidase subunit 6B1): implicated via orthology, IEA based on COX12 (Sce)
- CSRP3 (cysteine and glycine rich protein 3): implicated via orthology, IEA based on Csrp3 (Mmu) | implicated, IAGP PMID:12642359
- SLC25A4 (solute carrier family 25 member 4): implicated via orthology, IEA based on PET9 (Sce) | implicated, IAGP PMID:16155110
- DNMT1 (DNA methyltransferase 1): marker, IEP PMID:32051532
- MMP9 (matrix metallopeptidase 9): marker, IEP PMID:18585501
- LZTR1 (leucine zipper like post translational regulator 1): implicated, IAGP PMID:32004086
- ADGRL4 (adhesion G protein-coupled receptor L4): marker, IEP PMID:22606234
- ICAM1 (intercellular adhesion molecule 1): marker via orthology, IEA based on Icam1 (Rno)
- MMP2 (matrix metallopeptidase 2): marker, IEP PMID:18585501
- CYP1A1 (cytochrome P450 family 1 subfamily A member 1): marker via orthology, IEA based on Cyp1a1 (Rno)
- CAV1 (caveolin 1): implicated via orthology, IEA based on Cav1 (Mmu)
- FHL1 (four and a half LIM domains 1): marker, IEP PMID:11583900
- CD36 (CD36 molecule (CD36 blood group)): marker via orthology, IEA based on Cd36 (Rno)
- BECN1 (beclin 1): marker, IEP PMID:25209900
- MYH7 (myosin heavy chain 7): implicated, IAGP PMID:9154300; IAGP PMID:15358028; IAGP PMID:15856146
- SCO2 (synthesis of cytochrome C oxidase 2): implicated via orthology, IEA based on SCO1 (Sce) | implicated, IAGP PMID:10749987
- ACTG1 (actin gamma 1): implicated via orthology, IEA based on Act57B (Dme)
- SLC25A5 (solute carrier family 25 member 5): implicated via orthology, IEA based on PET9 (Sce)
- TIMP2 (TIMP metallopeptidase inhibitor 2): marker, IEP PMID:15056834
- TNNT2 (troponin T2, cardiac type): implicated, IAGP PMID:12881443 | implicated via orthology, IEA based on tnnt2a (Dre)
- COX6B2 (cytochrome c oxidase subunit 6B2): implicated via orthology, IEA based on COX12 (Sce)
- IGF1R (insulin like growth factor 1 receptor): marker, IEP PMID:16750336
- WDR1 (WD repeat domain 1): implicated via orthology, IEA based on AIP1 (Sce)
- ACE2 (angiotensin converting enzyme 2): marker, IEP PMID:32448590
- MYBPC3 (myosin binding protein C3): implicated, IAGP PMID:15519027; IAGP PMID:15737656
- CYP4F2 (cytochrome P450 family 4 subfamily F member 2): marker via orthology, IEA based on Cyp4f4 (Rno)
- ACTB (actin beta): implicated via orthology, IEA based on Act57B (Dme)
- NMNAT2 (nicotinamide nucleotide adenylyltransferase 2): marker via orthology, IEA based on Nmnat2 (Rno)

Shown not to apply (2):
- ACE (angiotensin I converting enzyme): not implicated, IAGP PMID:9270088
- AGT : not implicated, IAGP PMID:9270088

Further genes annotated to more specific terms (36):
ACAD9 ACTC1 ALPK3 CALM3 COA5 COA6 CORIN ELAC2 FHOD3 FLNC FNIP1 KLHL24 MYH1 MYH13 MYH15 MYH2 MYH3 MYH4 MYH6 MYH8 MYL10 MYL11 MYL2 MYL3 MYL5
MYL7 MYL9 MYO6 MYOZ2 NEXN PLN PRKAG2 TCAP TPM1 TRIM63 TTN
